Organism: Homo sapiens
Source: ChEA3 tissue library, colon
Content: genes co-expressed with the factor in samples of this tissue

Co-expressed genes (300):
KLHL9, TMCO2, EIF2S3B, MTCYBP32, CIART, RP11-708J19.3, AC093166.2, HSPE1P25, RP3-389A20.5, AC007679.4, MTND5P20, ENPP7P12, MLNR, RP11-49K24.5, C9orf50, VN1R84P, PRKACG, HSP90B2P, RP11-767C4.1, RP11-432B6.1, AC006466.5, CTD-2384B9.1, RP11-456J20.1, ATP5MGP6, RP11-43P8.2,
TMCO5B, MED7, SPATA45, RP11-22B10.3, AC018442.1, RP11-829H16.5, RP11-82O19.2, RP3-405J10.2, RP11-1236K1.8, RTEL1P1, SAMD12, RP11-647O20.1, CTD-2275D10.2, IQSEC3P1, ZNF181, MRPL22P1, HEMK2, PDCD10, RP11-129G17.2, RP13-228J13.10, PFDN4, STAMBP, CAMKMT, BLZF1, ZNF417,
CTB-152G17.4, EMC2, RP11-761B3.1, AC079987.2, LIN7C, SNX18P1Y, WARS2, ANKRD49, ACTL6A, RP11-666O2.5, SPATA25, SVIP, PARP4, ZNF572, PUM3, MRPS10, ZBTB8OSP1, MOB4, BANF1P4, CDK8, POLR3F, ZNF586, IQSEC3, DCUN1D1, C1D,
CTC-471F3.5, ATPSCKMT, NOL8, PIBF1, CRHR2, RP11-315D16.2, TTC17, RPL21P32, MRPS31, NIF3L1, IFTAP, RP11-178C3.7, ZNF600, RPS2P39, RP11-236P24.1, MARK1, IFT74, FAAH2, CHCHD7, NARS2, FRG1HP, TRMT10A, ZNF860, ZNF816, ARL14EP,
GOLGB1, CETN2, CTA-246H3.11, CTTN, MIX23, TSGA10, TMEM126B, RPS26, POMP, KB-1572G7.5, FOSL1P1, TXN, LZIC, RP11-213G2.3, MAS1L, NOL11, ORC3, PPIAP30, RP11-216N14.7, RPAP3, VPS29, POLR2K, GTPBP8, CHCHD3, STX17,
RP1-130L23.1, IFT88, TPM3, RPL35P6, HSPA9, RP11-169K17.2, SLC25A6P5, AKR1E2, DARS1, CPSF3, UPK3BP1, BROX, TDRKH, SPTLC1, RCHY1, XPA, ECHDC1, VRK2, SDHAF3, GNPAT, FERRY3, MROH1, C19orf33, RP11-430L17.1, TIGD2,
ATP7A, PPP4R3B, PRPF40A, MORN2, GULOP, ACTN4, MRPL36, CNIH4, XRCC4, AP1AR, FKBP1AP3, MAGOHB, C6orf120, NUP62CL, CKS1B, ACYP1, ANXA4, THUMPD2, AKAP7, IFT80, DIP2B, SKP1, DYNC2I1, RP11-337A23.5, NSUN3,
PDCD5, OSGEPL1, GRHL2, MRPL13, ANXA9, RPS7P8, ZNF552, TIMM8A, ANAPC10, ZMYM5, NOL10, CCDC33, DUS4L, PNRC2, LRIF1, UBE2V2, PLRG1, OR10V3P, TBC1D23, RPP38, GTF2E1, LSM6, TRIM32, AMMECR1, RP3-366N23.4,
NSUN7, GPATCH2, MRPL46, C1GALT1C1, SFT2D1, RNF183, DNAJC19, BHLHE41, DCPH1, VTA1, RP11-1J11.1, ARMCX5, THOC2, RP1-34B20.21, GATA6, G3BP1, GPR158, AADACP1, RBM7, HIKESHI, RAD51B, TNMD, HSDL2, CMTR2, STN1,
PDCL3, NUDCD1, CHMP5, SHOC2, TATDN1, ZBED8, ZNG1F, PRSS48, SMARCE1P2, SCOC, RP4-595K12.1, MFSD8, LRRC9, FSIP1, SSBP1, YES1, CCNT2, TADA1, MTFR2, GFM2, RASSF10, AGPS, RP11-297K7.1, AKR1C6P, EEF1E1,
EAPP, COX20, ERGIC2, ATP6V1B1, SNX4, SNRNP27, ZNF845, NCR3LG1, RP11-578F21.1, SUMO2P10, C11orf98, GJB7, VDAC1P3, ZCCHC9, ZNF138, RP11-366M4.2, SDAD1, STAG3L4, ENPP5, UCHL3, PIGN, RP11-812E19.10, HIBADH, NMNAT3, ZFP64,
RPL31P7, DYNLRB1, KRABD5P1, AP000357.4, LDAH, MTND4P9, RPL31P20, RP11-351I21.7, RP11-736I10.2, RPS7P9, SPRTN, MRRFP1, RP11-92C4.4, ACADM, MTCO2P27, PSMA4, RP11-344N17.12, GET1, RP11-166B14.1, RP11-709P2.1, SEC61G, AC004938.5, JSRP1, RPL35P8, TOM1L1

Transcription factor: JRKL (JRK like)
